# sup-37 (C2H2-type domain-containing protein)

Organism: Caenorhabditis elegans
Source: GTRD 18.06
Method: at least one ChIP-seq meta-cluster of the factor in the promoter, -1000 to +100 bp from the transcription start site

Bound genes (5):
- F58G1.11 (ncRNA)
- F58G1.12 (ncRNA)
- K01G5.10 (Haloacid dehalogenase-like hydrolase domain-containing protein 3)
- sup-6 (ncRNA)
- tasp-1 (TASPase homolog)
